Transcription factor: HOXC12 (homeobox C12)
Species: Homo sapiens
Database: ChEA3 tissue library, hematopoietic
Content: genes co-expressed with the factor in samples of this tissue

Co-expressed genes (300):
RP5-1033H2.1, NDUFB2P1, AC010141.1, IFNA12P, RP1-276J11.3, RP11-21C4.5, YAP1P2, RP11-96J19.4, TSPY1, OR1M4P, RP3-400B16.2, UTP25, AC079448.1, MED28P4, RP11-13A1.2, IFNA6, SLC17A3, TMCC1P1, IFNA8, RP11-234B24.5, KRT39, CTB-60E11.11, PRRG1, SLITRK3, ZFP64P1,
FGF11, CTIF, RP11-690I21.3, C20orf202, THAP12P9, RP11-609L23.2, CTB-134H23.3, RP11-324E6.4, OR4G3P, PIWIL1, RP11-487E1.2, RP11-235G24.2, AC009237.2, VN1R64P, OLIG3, AC009541.1, RP11-60C6.6, OR5C1, RP11-613F22.7, MTHFS, PNCK, RP11-492C2.1, PNRC1, GOT1L1, TRAJ23,
TRAV9-2, GRAMD1A, ZFYVE26, HORMAD2, SLC9A3P3, BAG2, MRPS18BP1, BICDL1, FAM197Y4, FAM124A, AC111200.2, SH2D3C, CTD-3107M8.1, RP11-60C6.5, FTH1P26, DTWD1, RP11-397G17.1, MYO3B, AC004813.1, HAUS1P3, CARD18, NIBAN1, GGTLC5P, MUC7, CTD-2557P19.4,
DEFA7P, NANOG, EEF1DP8, C1QL2, CCDC57, TSPY4, SYT6, DPY30, RHO, RP11-372E1.7, PRAMEF31P, EGFL8, AC007204.3, CAPN12, PDX1, CEP112, RFX6, SLC6A14, OR2S1P, STIL, CTD-2535L24.2, GLT1D1, RP11-124D2.7, RP11-339B21.8, RPS15AP27,
LRRC2, RP11-119H12.4, PFKM, AMPD2, PPP3R2, ARHGAP21, RP11-393K12.4, CTC-281F24.3, RP11-321E2.12, RP13-619I2.2, IGFL4, STIM1, PDZPH1P, KARS1P1, SARM1, PDSS1P2, KPNB1, LRP2BP, DBR1, DNAJB1P1, RP11-445P17.5, PRKD2, LRIG2, HIRAP1, RP11-335M9.1,
OR4C9P, HYKK, CBFB, RP11-29H23.5, CH507-210P18.3, EI24, CDH22, VDAC1P10, PTRH1, RP11-96F8.1, RP11-111F5.6, RP11-467P22.5, NUP210, UBASH3B, PLPPR1, KRTAP21-1, HCRTR2, CIR1P3, JRK, CFAP206, SPG11, AC079753.5, XPO6P1, DNAH17, NDEL1,
RAB3B, EVPL, ARMC8P1, PRR19, APOOL, AFG2A, SLC27A2, SRP54-AS1, OR7E155P, GLUD2, IL21, SYT14, CIMIP6, MEP1A, SMPD3, ZNG1E, RP11-586D19.1, PCDH17, SGCE, ITGA2, BTF3P10, SSU72L6, SV2B, ACADL, HTR1E,
RP11-556O9.3, WDR83, ERLIN1, NRXN1, VN1R107P, CCL16, SLC68A2P, GGT3P, RGS12, AL365202.1, STX6, ZNF555, CA5A, ZNF33CP, TBC1D32, RP11-1267H10.3, U82695.5, TSPY10, MAGEA9B, CTC-360G5.8, BCAM, NEBL, SPDYE14, SEPTIN12, ADAM1B,
OR9Q1, ADGRD1, RP13-77O11.8, SSX15P, SLC17A2, ACVRL1, TLCD2, COLGALT2, TSPY8, RPL7P31, GAGE2A, RASL11A, BRD4, TTBK1, KB-1980E6.2, FAM197Y8, PHF21A, LTBP4, GAGE2E, NOCT, TRIM56, ERBB3, RIOK1, RP11-1016B18.1, ALDH1A2,
SLC12A2, TSPAN7, SNX14, DZANK1, CLCNKB, ZNF215, RBM48P1, RP11-687F6.4, GAGE12F, GAGE12G, ANKRD30BL, FBXW7, MC1R, TMED3, ZBTB21, ZNF599, DUX4L17, RPL9P16, RPS10P27, ITPKA, FGF21, EIF1AY, FOXL2, LONP1, PRAME,
PPFIBP1, MROH5, GMFB, YDJC, SOHLH1, HMGA1P1, CLXN, RAB1C, ELOCP33, ZFHX3, PTPRH, RNY4P13, RP11-805F19.4, NKAIN1, TMUB1, AL360294.1, TPTEP1, SEPTIN5, CBS, AP000593.5, HAPLN2, GEMIN6, RP11-310N16.1, RP11-323I14__A.1, CRX,
NPHP1, CYBC1, RP11-262H14.5, MAGEA12, RP11-59O2.1, ESR2, HOXB9, GRIN2D, ASNS, SMIM11, VSIG1, FGF23, VHL, PKP3, FLNC, NUCLEOLINP1, SRCIN1, LMX1A, HDGFL1, DRC5, NOTUM, CABIN1, SEC23A, A2ML1, YBX1P4
